Organism: Rattus norvegicus
Source: Rat Genome Database disease ontology annotations
Evidence codes: ISO sequence orthology

Genes annotated directly (1):
- Prune1 (prune exopolyphosphatase 1): ISO from OMIM; ISO from ClinVar PMID:25741868

Disease: NEURODEVELOPMENTAL DISORDER WITH MICROCEPHALY, HYPOTONIA, AND VARIABLE BRAIN ANOMALIES
A severe, autosomal recessive, neurodevelopmental, and neurodegenerative disorder characterized by global developmental delay apparent from infancy and profound intellectual disability. Brain imaging shows variable abnormalities, including cortical atrophy, thin corpus callosum, cerebellar hypoplasia, and delayed myelination. (OMIM)
Identifier: DOID:9005194
Synonyms: NMIHBA; PRUNE1-RELATED CONDITION
Parent terms: is a microcephaly; is a Neurodevelopmental Disorders; is a Muscle Hypotonia
